Organism: Homo sapiens
Source: miEAA, NPInter precursor

microRNAs (2):
hsa-mir-6807, hsa-mir-6766

microRNA set: RPS4Y1
